Organism: Homo sapiens
Source: Harmonizome dataset CTD Gene-Disease Associations
Set type: disease
Association: gene-disease associations by manual literature curation
Measurement: association by literature curation

Genes (11):
SLC4A4, SLC4A1, CASP3, TNF, VEGFA, IFNG, IL1B, IL6, IL2, BCL2, ABCB1

Set: Acidosis, Renal Tubular
Link: http://ctdbase.org/detail.go?type=disease&acc=MESH:D000141
